Organism: Rattus norvegicus
Source: miEAA, miRBase Seed family mature

microRNAs (3):
rno-miR-103-1-5p, rno-miR-103-2-5p, rno-miR-107-5p

microRNA set: GCUUCUU
